# Melanoma

Organism: Homo sapiens
Source: Harmonizome dataset HuGE Navigator Gene-Phenotype Associations
Set type: phenotype
Association: gene-phenotype associations by automated GWAS curation
Measurement: genetic association by text-mining

A cell type cancer that has_material_basis_in abnormally proliferating cells derived_from melanocytes which are found in skin, the bowel and the eye. (Human Disease Ontology, DOID_1909)

Genes (308):
ABCB1, ABCB5, ACO1, ADAM6, ADAMTS20, AIRE, ANKK1, AP3B1, APEX1, ARHGEF10L, ARL11, ARNT, ASIP, ATM, ATRN, AURKA, BAP1, BAX, BCCIP, BCL2, BCL2L12, BDH1, BMP4, BRAF, BRCA1,
BRCA2, C1QTNF6, CADM2, CASP10, CASP8, CAT, CCND1, CCR5, CCR7, CD28, CD86, CDK10, CDK4, CDK6, CDKN1A, CDKN1B, CDKN2A, CDKN2B, CDKN2B-AS1, CDKN2C, CHEK2, CLPTM1, CLPTM1L, CNTNAP5, COL18A1,
CTLA4, CTNNB1, CXCL12, CXCL8, CXCR3, CXCR4, CYP1A1, CYP2R1, DDB1, DDIT3, DLGAP1, DRD2, DUSP14, ECHS1, EDNRB, EGF, EGFR, EIF1AX, ERBB4, ERCC1, ERCC2, ERCC3, ERCC4, ERCC5, ERCC6,
ESR1, ETV5, EXO1, EXOC2, FAS, FASLG, FBRSL1, FBXW7, FGFR2, FGFR4, FLT1, FTO, GC, GDNF, GNA11, GNAQ, GNAS, GPR143, GPX1, GRM1, GSTM1, GSTM3, GSTP1, GSTT1, GZMB,
HAL, HERC2, HLA-A, HLA-B, HLA-C, HLA-DQA1, HLA-DQB1, HLA-DRB1, HMOX1, HPS1, HRAS, HRH2, HTR2A, ICAM1, ICOS, IDH1, IDH2, IFNA1, IFNA10, IFNA14, IFNA16, IFNA17, IFNA2, IFNA21, IFNA5,
IFNA6, IFNA8, IFNB1, IFNE, IFNG, IFNK, IFNW1, IGF1, IGF2, IL10, IL12A, IL12B, IL1B, IL2, IL2RA, IL4, IL4R, IL6, IL6R, IRF4, IRF5, IRS4, ITGA10, ITGA11, ITGA2,
ITGA3, ITGA4, ITGA6, ITGA7, ITGA9, ITGAE, ITGAL, ITGAM, ITGAX, ITGB4, ITGB5, KIR2DL1, KIR2DL2, KIR2DL3, KIR3DL1, KIT, KLC1, KLF14, KLHL9, KRAS, KRT5, LIG3, LIG4, LPP, LRRK2,
LTA, MAFF, MAGEA1, MAGEA4, MAGEC1, MAGEC2, MAGEE1, MAP2K2, MAP2K5, MBS1, MC1R, MDM2, MDM4, MET, MGMT, MGRN1, MIR146A, MIR34A, MITF, MLANA, MLH1, MMP1, MMP2, MMP3, MMP8,
MMP9, MSH2, MTAP, MTOR, MUTYH, MX2, MYH7B, MYO5A, MYO7A, NADSYN1, NBN, NCOA6, NEGR1, NF1, NFKB1, NFKBIA, NID1, NLRP1, NLRP3, NOD2, NOS1, NOS2, NOTCH1, NRAS, NUDT3,
OCA2, OGG1, OPRL1, PADI4, PADI6, PALB2, PAOD1, PARP1, PAX3, PDGFD, PDGFRA, PHB1, PIGG, PIGU, PIK3CA, PIK3R1, PIK3R4, PIK3R5, PLA2G6, PLAA, PMEL, POC5, POLH, POMC, POT1,
PPARG, PPP1R13B, PSMB9, PTEN, PTGS2, PTK2B, PTPN22, RAD23A, RASA1, RCC2, RECQL4, RERE, RET, RFC1, RHOU, RMI1, RNASEL, RTEL1, RUNX2, SETDB1, SF3B1, SLC24A4, SLC24A5, SLC45A2, SOX10,
STX17, TERF1, TERF2, TERF2IP, TERT, TET2, TGFB1, TIMP2, TINF2, TLR2, TLR3, TLR4, TLR5, TLR7, TLR8, TNF, TNFRSF1B, TNKS2, TP53, TRPM2, TUSC1, TYR, TYRP1, UBASH3A, VDR,
VEGFA, VPS13B, XPA, XPC, XRCC1, XRCC2, XRCC3, ZFYVE21
